Organism: Homo sapiens
Source: Enrichr library DisGeNET
Set type: genes associated with a disease
Resource: https://www.disgenet.org

Genes (87):
NFKB1, EZH2, PLAU, TBXT, TESC, KIT, FSD1L, ALDH1A1, MSH3, TNFRSF9, FRS2, MIR193A, CASP9, PDGFRB, SNAI2, RDX, FGFR2, FGF2, SLC29A2, STAT3, MET, STATH, MIR31, TBC1D9, AR,
ABCC1, SOX9, S100B, PTP4A3, CDKN2A, MKI67, BCL6, ERBB2, PIK3CB, HDAC4, DVL1, NTRK1, FHIT, TP53, ACAN, MIR222, FSD1, MIR140, AKT1, CDKN2B, SMARCB1, CTSK, PIK3CD, GFAP, CD24,
CD38, MIR608, SLC12A3, S100A1, SMR3B, HIF1A, MIR148A, EGFR, TSC2, FGFR1, MIR31HG, MTOR, PIK3CA, MAPK1, TNFRSF14, ESR1, BRAF, ABCB1, MIR155, PIK3CG, PDGFRA, PGR, MGMT, MTAP, CCN2,
TNF, PTEN, ETS2, EIF4E, TBX1, LIF, MMP1, EPHB2, TSC1, KRAS, MDM4, MIR34A

Gene list: Chordoma
